G-cell: Gastrin Secretion
Homo sapiens, Enrichr library Elsevier Pathway Collection

Set type: genes taking part in a curated pathway
Resource: http://www.transgene.ru/disease-pathways/

Genes (21):
- CCKBR (cholecystokinin B receptor)
- CPB2 (carboxypeptidase B2)
- CTNNB1 (catenin beta 1)
- GAST (gastrin)
- GNA12 (G protein subunit alpha 12)
- GNA13 (G protein subunit alpha 13)
- GNAI3 (G protein subunit alpha i3)
- GNAO1 (G protein subunit alpha o1)
- GNAQ (G protein subunit alpha q)
- GPRC6A (G protein-coupled receptor class C group 6 member A)
- GRP (gastrin releasing peptide)
- GRPR (gastrin releasing peptide receptor)
- ITPR1 (inositol 1,4,5-trisphosphate receptor type 1)
- LPAR5 (lysophosphatidic acid receptor 5)
- MEN1 (menin 1)
- MEP1B (meprin A subunit beta)
- PCSK2 (proprotein convertase subtilisin/kexin type 2)
- PLCE1 (phospholipase C epsilon 1)
- SP1 (Sp1 transcription factor)
- SST (somatostatin)
- SSTR2 (somatostatin receptor 2)
